Organism: Homo sapiens
Source: DSigDB
Evidence: PubChem bioassay activity

Targets (1):
- GFER (growth factor, augmenter of liver regeneration)

Compound: ferulic acid
